Organism: Arabidopsis thaliana
Source: Gene Ontology annotations
Aspect: biological process
Evidence codes: IMP mutant phenotype

Genes annotated directly (1):
- NAC062 (NAC domain containing protein 62): acts upstream of or within, IMP PMID:24961665

GO term: positive regulation of endoplasmic reticulum unfolded protein response
Any process that activates or increases the frequency, rate or extent of endoplasmic reticulum unfolded protein response.
Identifier: GO:1900103
Synonyms: activation of ER unfolded protein response; activation of erUPR; positive regulation of ER unfolded protein response; positive regulation of erUPR; up regulation of endoplasmic reticulum unfolded protein response; up regulation of ER unfolded protein response
Parent terms: is a regulation of endoplasmic reticulum unfolded protein response; is a positive regulation of intracellular signal transduction; is a positive regulation of response to endoplasmic reticulum stress
Regulates: positively regulates endoplasmic reticulum unfolded protein response
